GO term: diadenosine triphosphate catabolic process
Species: Canis lupus familiaris
Database: Gene Ontology annotations
Description: The chemical reactions and pathways resulting in the breakdown of diadenosine triphosphate, a derivative of the nucleoside adenosine with three phosphate groups attached.
Identifier: GO:0015964
Synonyms: diadenosine triphosphate breakdown; diadenosine triphosphate catabolism; diadenosine triphosphate degradation
Parent terms: is a diadenosine polyphosphate catabolic process
Aspect: biological process
Evidence codes: IEA electronic annotation

Genes annotated directly (1):
- FHIT (fragile histidine triad diadenosine triphosphatase): involved in, IEA
